# GntR/TyrR

Organism: Escherichia coli K-12
Source: iModulonDB, PRECISE 278
Method: independent component analysis of RNA-seq profiles; genes with weights of opposite sign move in opposite directions

Genes (15):
- idnD (L-idonate 5-dehydrogenase): weight +0.349
- idnO (5-keto-D-gluconate 5-reductase): weight +0.309
- idnK (D-gluconate kinase, thermosensitive): weight +0.258
- idnT (L-idonate/5-ketogluconate/gluconate transporter): weight +0.233
- gntK (D-gluconate kinase, thermostable): weight +0.232
- gntU (low-affinity gluconate transporter): weight +0.213
- gntT (high-affinity gluconate transporter): weight +0.176
- edd (phosphogluconate dehydratase): weight +0.171
- fdoH (formate dehydrogenase O subunit beta): weight +0.129
- fdoI (formate dehydrogenase O subunit gamma): weight +0.111
- aroP (aromatic amino acid:H(+) symporter AroP): weight -0.108
- tyrP (tyrosine:H(+) symporter): weight -0.102
- mtr (tryptophan:H(+) symporter Mtr): weight +0.096
- idnR (DNA-binding transcriptional dual regulator IdnR): weight +0.092
- eda (KHG/KDPG aldolase): weight +0.081

Regulator: GntR or TyrR
Function: Gluconate catabolism and tyrosine biosynthesis
Category: Carbon Source Utilization
